# FASTK

Organism: Homo sapiens
Source: miEAA, NPInter mature

microRNAs (72):
hsa-miR-103a-2-5p, hsa-miR-106a-3p, hsa-miR-106b-3p, hsa-miR-1197, hsa-miR-1252-5p, hsa-miR-1271-3p, hsa-miR-1271-5p, hsa-miR-128-3p, hsa-miR-1306-3p, hsa-miR-130a-3p, hsa-miR-130b-3p, hsa-miR-148b-3p, hsa-miR-152-3p, hsa-miR-15b-5p, hsa-miR-16-1-3p, hsa-miR-17-3p, hsa-miR-183-3p, hsa-miR-185-3p, hsa-miR-1908-5p, hsa-miR-195-3p, hsa-miR-19a-3p, hsa-miR-19b-1-5p, hsa-miR-20a-3p, hsa-miR-20b-3p, hsa-miR-2110,
hsa-miR-212-5p, hsa-miR-214-3p, hsa-miR-214-5p, hsa-miR-296-3p, hsa-miR-301a-3p, hsa-miR-301b-3p, hsa-miR-3153, hsa-miR-328-3p, hsa-miR-330-3p, hsa-miR-331-3p, hsa-miR-335-3p, hsa-miR-339-5p, hsa-miR-342-3p, hsa-miR-3666, hsa-miR-370-3p, hsa-miR-384, hsa-miR-424-5p, hsa-miR-4254, hsa-miR-4270, hsa-miR-4271, hsa-miR-4295, hsa-miR-454-3p, hsa-miR-485-3p, hsa-miR-489-3p, hsa-miR-497-3p,
hsa-miR-503-3p, hsa-miR-519a-3p, hsa-miR-519b-3p, hsa-miR-519c-3p, hsa-miR-519d-3p, hsa-miR-520g-3p, hsa-miR-520h, hsa-miR-526b-3p, hsa-miR-539-5p, hsa-miR-551b-3p, hsa-miR-615-3p, hsa-miR-663a, hsa-miR-665, hsa-miR-6884-5p, hsa-miR-6893-3p, hsa-miR-760, hsa-miR-761, hsa-miR-877-3p, hsa-miR-9-5p, hsa-miR-93-3p, hsa-miR-943, hsa-miR-96-3p
